Transcription factor: ZFP1 (ZFP1 zinc finger protein) (part 1 of 2)
Species: Homo sapiens
Database: TFLink, small- and large-scale evidence

Targets (4327):
HACE1, IL1RN, GTF2H3, ZNF385A, TNNI3K, EIF5B, C5orf47, POMT1, TENT2, HMGXB3, ERGIC2, CCDC150, TAB3, PSMD9, TMEM184A, ZNF503, DNAH11, IP6K1, TMEM126B, OTUD7B, NPDC1, KNOP1, PON3, TBC1D22A, SQSTM1,
ERCC1, ACACA, DRC4, SNX16, ELF2, UTP6, USP38, NAE1, HOOK2, TMEM62, LRRC59, GLMP, TRDMT1, CGRRF1, GSTM3, CCAR1, ACO2, HIF1AN, EXOC2, NBPF12, TARDBP, QPCTL, DMAP1, ZNF580, TOMM5,
ZC3H13, CIZ1, N4BP1, RAP2C, SMG8, RPL17-C18orf32, ARHGAP25, NICOL1, CAPG, KCNAB2, MRPL49, MRPS25, UBE2K, ENTPD5, NT5C3A, NUP153, COG1, HSP90B1, DEPP1, FLT3LG, HEATR5A, R3HDM2, TBC1D12, TGIF2, MRPS21,
PPIC, ZCCHC7, AGFG1, CEP170, TPRN, SDC2, PARP16, DHRS1, DLD, SARDH, SH2B1, COA6, KANSL3, AP2A1, NDUFA11, PDSS1, DOHH, BBLN, CRCP, MMS19, SMURF2, PSMA1, MET, APOF, GTPBP3,
CPB2, PDE6D, HAMP, FAM227A, PHGDH, PABIR2, SMAD5, MLNR, COMMD9, CDV3, RMI2, PDLIM7, PABPN1, TTR, CLIC1, PTPN11, MTFR1L, KIF1B, DNPH1, EME1, MSL2, TXNDC9, TMEM220, ANGEL1, ZBTB41,
C1orf210, CILK1, ZFAT, EFEMP2, DHX16, FOXP1, E2F6, OSCAR, NUCLEOLIN, HS3ST2, ZNF292, DISC1, TDRD7, CCND1, CKAP2, NTHL1, CNN3, TEDC1, PELP1, VPS29, TRIR, RMDN3, NRP1, UBE2I, TBL3,
CLPP, SEC14L5, TRAPPC2L, UBP1, HAVCR2, NDST2, KPNB1, KRT7, SRGAP1, PPP6R3, KCNH6, UBFD1, CCDC159, NUP214, BCL6B, IGFL4, FRA10AC1, HECTD1, DCP1B, LRTOMT, MRPL28, JRK, PGBD5, DCAF11, NDUFAB1,
ELL, RABGGTB, AKAP3, FNBP1, POLR3B, BORCS8, PLCXD2, IMPG1, ZMYM5, AMACR, EXOSC6, PATJ, IFT140, ZFYVE28, CCDC88A, SLCO4C1, DNM1, RAB3D, FAM131A, ZNF569, SCAMP5, MAP1LC3B, PSMB6, LONRF1, SLBP,
GIPC1, SPAG9, GPT, GRAMD1C, C6orf120, FAM237A, CARD19, MARVELD2, CNP, RRP7A, ACBD5, MRPS2, ERV3-1, PLCB1, NEURL3, LRRC75B, KIF9, ART4, COPS7A, SYNE2, EVI5, CLTCL1, MAMDC2, PIP5K1B, POLR3A,
NDUFA12, PSMA3, GMPS, ABHD14A, GANAB, RIMOC1, KRT10-AS1, PPP5D1P, NUS1, OIP5, SYS1, CHMP3, GPN3, GADD45A, DCAF16, A1BG, AASDH, LDHA, ANAPC7, KDM5B, HELB, ECE1, JSRP1, RIOX1, NR3C1,
TRABD2B, SLC4A1AP, ATP5MF-PTCD1, ARRB1, SF3A2, ING3, ZNF222, NIFK, NFIA, ZFP37, LYZ, STAT3, PRKCG, TFRC, PPP6R2, SRSF1, PHKG2, CNPY2, CNPY4, MPG, ACACB, ZNF280D, BECN1, CEP295, CHRNB2,
SECISBP2L, GSTO1, MOB3A, RRP36, SOX7, RTN4, ZNF212, PIGT, THOC5, BHLHE40, FUCA1, ZNF792, TMEM51, NABP1, RAP2A, TMX1, NCOA7, FAM53C, CHMP1B, HSPA4, PRMT9, GSDMD, MAGOHB, HPN, PIWIL2,
SAP30L, WDR20, SYF2, QTGAL, FBXO17, KLHDC4, EML6, ODC1, SCP2, CCT7, CDR2, AJUBA, JMJD1C, FBXW7, SNN, FMNL3, HMGCR, RPL17, ZC3HC1, PRPF40B, WWTR1, MOGS, C9orf72, RPS24, CWF19L2,
CYLD, ORM1, PDK2, LIN9, PTCD1, FANCL, SLC22A23, TNPO1, UXS1, RFC5, ABCB6, ZBED5, PUS10, HSD3B7, HSD17B11, PRKCSH, AKAIN1, PYGO2, ZNF253, LEF1, ERBB3, TPK1, USP36, ABCC2, THAP7,
NUDT6, SCO1, NSUN3, GOLGA8A, MTRF1, SDHAF4, TMEM183A, GTPBP4, ABCA3, WASHC2C, LYNX1, TNFRSF10B, DCPH1, AP1B1, MCM3, GPR35, CCL20, AUP1, MRPL40, SCRN1, MRM2, OSBP2, MRPL2, GINM1, ITGB1,
DAGLB, TPT1, HAVCR1, CRKL, ERBB2, ITGB3BP, WDR24, UTP25, STAT1, ADAMTS13, ICAM3, CPEB3, PABIR1, POM121C, TNS2, GABRE, ARHGEF1, INTS12, DENND4A, ZUP1, TUBGCP6, POLR3E, ZNF232, ZNF180, RMC1,
PPIG, PWWP2B, MRPS7, GTPBP8, SMIM13, RBM33, LRRC28, LRWD1, ARHGAP40, TOR1B, LTBR, DAB2IP, PCBP1, TAB1, NQO1, MRPL46, BFSP1, POLR2B, PPP2R3B, ZFAND1, ZNF598, DDIT4, ATP6V1G2, ITGAL, RRP15,
TFB2M, XRCC4, TAF11, SLC35F5, ZSCAN12, KDM8, DGKA, STX16, LYSMD1, MBTPS2, HGD, SBDS, STMN1, FEM1B, GOLGA8B, B9D1, MAPT, ACE2, GUCY1A2, APOL2, SGTA, EZH1, UBL5, TMEM39B, JMJD7,
ADO, NUF2, FAM227B, ZFPL1, RTKN, SLC35B2, PSME1, FNIP1, NDFIP2, ASXL1, TAF2, UBE3D, TRAF6, PRKRIP1, SACM1L, TAF7, HUS1, PMS2, SAAL1, IGF2BP2, SCN4B, LRP6, TMEM25, PPWD1, FREM1,
SSU72, TTC14, UGP2, SYT7, BCAR1, NKIRAS1, BRF2, TUSC2, MAMSTR, INTS10, BIRC2, DHX33, IQCH, ADAR, RNF19B, TRAIP, PRKAR2A, GNL2, ADCY4, MTPN, PRTG, CHCHD1, ALDH16A1, CCDC149, KLHL21,
ESYT1, RSU1, MPLKIP, SDE2, FOXP4, SLC25A45, EIF2AK4, LDB1, FAM187A, CCNG1, ZKSCAN8, WWC2, RBFA, EIF4G3, LONP1, NGLY1, SACK1H, ATMIN, MKLN1, CCNC, SYT14, STIM2, BRD3OS, TNFRSF21, ADAP2,
PFDN6, PCID2, SELENOH, ZNF174, CCDC90B, SERPINA1, CLOCK, ABCC6, PDCD6, GPRC5C, ZNF79, ZNF799, KRTAP10-5, ARHGEF10L, ZNF318, SYMPK, MBD2, NFATC3, FDX2, LGR4, RAB11FIP4, PDP2, PLEKHG3, AMMECR1L, RPS16,
KCNB1, ZNF623, ADAT2, HS2ST1, STRA8, CDKN2D, NPW, C8G, ZC3H14, SLC19A3, EWSR1, ATOH8, MXI1, EIF4EBP3, HERPUD2, OBSCN-AS1, CLASRP, TMC4, EXOSC8, GATC, DDB2, SCD, PSMF1, C8orf33, MCM3AP,
ARFGAP2, GOLGA7B, ROMO1, FGFR2, ZNF775, POU2AF1, C12orf57, PGRMC2, MED4, BMS1, ABCA1, IQSEC1, OSBP, CSAD, SELENOP, IL34, SUZ12, PIERCE1, BRMS1, ZNF579, REPS1, ZFAND3, STAT6, TTLL13, FASTKD2,
ABHD5, LMLN, SLC13A3, FILIP1L, PMPCB, MRPL34, TJP3, ZNG1F, DHX15, WDR33, GALNT12, GFPT1, IFT56, SMIM8, ACAP3, ALS2, GOLGA4, UBR2, ARMC1, CHST8, GAS2, DNAAF19, C1orf122, GNPAT, TMEM217,
ZSCAN16, PHKB, POGK, USP34, ORMDL3, SEC24C, SUB1, TSR2, PTEN, AHCY, ZNF184, WDR11, MAPKBP1, ADAM22, AEN, SLC16A3, TF, S100A4, ZNF606, C2CD5, ATP6V1G2-DDX39B, STYXL1, CSNK1G2, HAL, MEAK7,
CDK5RAP1, KDM1A, CNOT7, SNRPE, WRAP53, TMEM127, GOSR1, RANBP17, CHURC1, SIX5, GGA2, NEMP1, GRM1, FOSB, PIGB, ARB2A, TRIM33, COP1, SRP19, TMEM242, TTC1, RPL3, MRPL14, NLK, SIK2,
ZNF544, RANBP3, RPS4X, DLC1, MRPL35, ABT1, GSTK1, ZFP30, ATF5, DNAAF5, UMODL1, CHKB, LYRM7, RPL36A, MAPK14, NOP9, IPPK, SAT2, MCM9, LRSAM1, TMEM9B, SDCBP, INHBE, SLC9B1, UTP4,
CHN2, ZNF217, SSRP1, ATAD1, GSR, ZNF629, ZNF296, ATF3, ARHGAP24, CNNM4, GABARAPL1, AP3D1, RWDD2A, DYDC1, EIF2A, COMMD1, CFAP418, NDUFAF2, ZBTB17, ECHDC2, PXMP2, MACROH2A2, CATSPERD, WDR46, RPL37,
NBEAL2, ARHGAP23, DYRK3, PRMT1, ST6GAL1, NCOR1, RPL27, SPRYD3, MAP3K11, KANSL1, ABR, SPAG16, MTOR, RPS9, PTPRH, ZFAND4, MCAT, ZFYVE16, USP3, GLRX3, SLC16A13, PDGFB, XRN1, GMIP, LPIN1,
INTS6, NR2F1, PARP1, RBM4B, ZNF331, NCAPH, SNRPC, TSR1, ZNF410, SAR1B, TCEA1, CYP8B1, FBXW5, GLUL, PPFIA3, NUP62, FABP1, SRSF11, JADE1, CUL7, SCAND3, ZNF19, MITD1, ETNK1, PRXL2B,
ARID4B, METTL9, CWC27, APOC2, RHOB, RPL38, GDAP1, CFDP1, DNAJC17, PPP6R1, WDR25, KBTBD4, RNF130, BLOC1S1, RPL10A, NPPB, PRPF4, MRGBP, AMPD2, PRKD2, NDUFB5, HDAC11, ANKRD39, DONSON, F2,
ZNRD2, MBLAC2, LONRF3, PRPF8, MRPS18C, SH2B3, ZFP36L1, UBE2V1, H1-0, SLC26A11, KANK1, SCLY, PIGG, SMIM26, NDC80, MAPK7, PGC, ZW10, PTOV1, LPCAT3, ACSL3, MFGE8, APMAP, BBS1, ZNF280C,
TMEM123, SART1, SULT1A1, RPL37A, SEH1L, CFAP221, ZNF282, UGGT1, IFTAP, CEBPZ, TMED5, BANF1, ZNF20, PGP, CRYZ, PLEC, INPP1, DERPC, NUMA1, NRBP1, EPHA6, LSR, RREB1, TMEM169, EXOG,
EMG1, AHDC1, TRIM32, ARL5B, ATL1, MT2A, SGK1, FAM107B, GLI1, TMEM259, RNF138, PIGO, MTR, SCAF1, TMEM219, LIN54, KAT2A, KCTD9, RAD23A, MARCHF4, KRR1, TEX14, ZNF704, IST1, SLC35B1,
AGGF1, SLC25A25, CLEC16A, ZIM2, FUT5, PSMA6, MEMO1, PINK1, MPRIP, RRM2, WSB2, NET1, KRTAP2-4, CRBN, LATS2, ZNF227, PARN, MAPK8IP3, TAFA4, DSN1, ARNT, NDUFS6, LAMP1, CFAP68, FAU,
KBTBD2, ALDH7A1, ANXA2R, SNX8, MNAT1, BABAM2, BLOC1S5-TXNDC5, TOMM40, POFUT4, TLL2, FBXO5, NOXO1, SPAG4, INTS5, TRAF2, CHKA, TYMS, ARMC5, PLPPR1, SRCIN1, ERGIC1, DAP3, SH2D6, CLCN7, AHCYL2,
MED17, PLGRKT, H1-10, CENPS, PAAT, GJC2, KARS1, LTAP1, DOT1L, FOXJ3, UNC13A, CACNA1A, KDM4A, KCNK12, RPS17, AURKAIP1, FKBP4, XPNPEP3, BCL7A, SKP1, CPE, CDK14, MLST8, RASGRF1, XTBD1,
TIMM13, SLC39A3, SUDS3, KIF22, RMND1, TMEM268, HIVEP2, CLU, TUBB4B, CC2D1B, PDPR, HIRA, FRS2, SCRT1, CFAP276, PTK6, TRMT61B, PAFAH1B2, UBE2Z, ADH5, NEMF, SPOP, CATSPERG, TMCC1, ADPGK,
RESF1, CALM2, RPL21, NR0B2, CDC42SE1, TFAM, TIMMDC1, METTL15, TMA16, TPD52L2, GLCE, RING1, SUN3, PHF13, TLX2, GPHN, AFAP1, SPHK2, TRIM52, PANX1, CHDH, PTPRN, CSMD3, ATXN2L, EMC3,
PIM1, MRPL1, UBTF, ZSWIM9, PHF19, RRN3, SCG3, CENATAC, NRF1, STEEP1, FKSG59, SLC25A10, SLC27A4, TLCD2, GATAD1, LSM11, ZNF780B, SUMF1, MIDEAS, AAAS, TICAM2, DEK, RIPK4, SUMO2, ZC3H4,
SOD2, AK9, RPTOR, GPS2, CHD1L, UNC80, RNF166, GOLGA3, GAD1, NDEL1, ZNF117, GPSM1, SNRPD2, SLC1A5, TUBB2A, H3-3A, CCDC6, SLC50A1, AMOTL2, MPPE1, SUPT7L, CKLF-CMTM1, CNBD2, RNF187, MRPL24,
TIGD5, ZNF17, TGIF2-RAB5IF, RPL13A, CALCOCO1, ZNF473, ZNF23, PPARG, PPP1R8, ANAPC2, ZNF350, NR2C2, RBSN, AP2B1, CCDC146, DUSP6, ZFAND5, PGBD1, MCM7, LZTFL1, GRIA2, ARHGEF2, CASKIN2, HERC4, SPTY2D1,
TMEM18, FMNL2, RPL12, FANCC, COMMD10, DAPK3, ESF1, CITED2, ZFP91-CNTF, GLYCTK, RAB37, SPTLC2, ETFBKMT, ITFG1, FUT8, IQANK1, RCC2, DKKL1, RNF115, NHLRC1, SMG7, STARD10, GTF2B, ACER2, ASF1A,
PKD2, PSTK, SNX17, CCDC59, ACTN1, MDH1B, SSBP1, MCRIP2, PIK3IP1, CTNNBL1, PDE12, NEDD4, PIGBOS1, TRIP4, TMBIM1, SMNDC1, LTO1, LCN8, TRIM47, ZNF484, CFAP65, NEK2, PPP1R14D, KLHL7, HID1,
NUTF2, CNTRL, UBC, FTCD, MELK, CNTNAP2, KIF27, HSPB1, SPAST, MIPEP, ARF6, AXIN1, TUBGCP5, SVIP, SNRNP27, NSMF, PON2, FARP1, POR, SKIC8, NDUFC2, DLG5, NECTIN1, MFN2, DR1,
C12orf43, DNAJC27, GARS1, ABCD3, SYNJ2BP-COX16, CNIH2, RGP1, SMG5, RTEL1, HEXA, UBE2Q1, ZNF391, HSPA1L, COX7C, SRD5A1, ANKRD26, MOB1A, BLOC1S5, HNRNPUL2-BSCL2, PNPLA8, PTPN12, CNST, LHX8, BOD1L1, ZNF16,
CPSF6, UQCRQ, RTTN, VMP1, HEATR9, SHOC2, CISD3, MERTK, LUC7L2, ZMYND8, ZC3H6, SF3A1, HELQ, RBM17, POLR2J, STK3, POGLUT2, MICOS13, RUSF1, ZNF821, TRPV2, RGS3, WDFY2, ACSL6, CMTR1,
MCL1, G6PC3, MRPS23, PPIL4, ZFR, H2AC11, SYTL1, SYPL1, PKMYT1, APOE, YDJC, SAXO2, REV3L, FSIP1, IKZF3, ZFP36L2, ZNF527, GCLM, MASTL, CLDN16, DDIT3, CFAP74, ZMYND11, ZNF460, NCAPG2,
LRMDA, DAZAP2, WWC3, RWDD2B, ZBBX, ATP13A1, IKZF4, SLCO2B1, SELENOF, FBXO44, TMEM135, ATG13, PRMT5, SYCP2, TIMP1, MYL6, LRRC45, CBLL1, SOX6, HGH1, CERS5, FGFR1OP2, RPRD1B, HAS2, MED24,
FBXL12, DHODH, BTN3A1, ZNF30, CLCC1, HSF4, GPR158, SULT1C2, EIF2B5, GTF2H5, PTGES3L, GNA13, ZC3H10, CDKN2C, ACP2, VNN3P, IQCK, RRBP1, SPPL2A, CBX7, TNFRSF1A, TIGD2, PHF14, ATP5F1B, ATF2,
PHTF1, WDR31, TRMT6, MVB12A, ETFA, TTL, GALNS, CDKN1B, JMJD4, EARS2, CA12, FMC1, STARD3, TTLL4, STK38, SMARCC1, DPP4, DNAJB9, MRPL47, DUS3L, SGSH, GOLPH3, PRRG2, ESCO1, BDH1,
APBB2, NRBF2, IFT74, STARD4, MAN2A1, ST6GALNAC2, BCKDK, TMBIM6, ECH1, MRPS10, KCTD3, NOB1, PINX1, NPHP1, DNASE1, YAF2, TYSND1, NOS3, SCAMP3, ASCC2, KRT8, NDUFS7, EBAG9, ATP5MC2, USP6NL,
EMC1, AGXT, EFCAB7, ABITRAM, PIGC, BCL10, ASB1, SLC22A5, AARSD1, ACTL6B, SDCCAG8, SURF4, ELL3, ALG5, FAM162A, TRMO, NSG2, RALGDS, NAPA, CD274, SMPD3, TIMM10B, NFYA, ENPP3, AQP3,
STARD9, GPR176, STK38L, SMARCC2, MTG2, KRTAP4-6, MAP3K6, NUCKS1, ZNG1E, CLNS1A, ZNF143, PPP3R1, TXNDC17, CCT2, BMAL2, BHLHA15, SVIL, ZNF12, GNAI2, AARS2, PALB2, SCRN3, ATP5MC3, DNAJB11, WWP2,
DGKH, GOLIM4, BPIFB2, TRPC1, MAP3K2, FOXRED2, POLE, CABLES2, IL6ST, ITGB5, HK2, CDIP1, KIAA0513, TARM1, RDH10, DST, TMEM141, EPOR, SFPQ, SUPT5H, PSME3, ARPC2, CHMP4B, IFT38, PROZ,
AGMAT, ACOT2, LPAR6, TCAF2C, WDR36, CACNG2, TERF2IP, MRPS28, MRTFB, ZFYVE19, AIDA, CEBPA, DCBLD2, NFKB2, SPAG8, COQ2, MDM4, CEP15, TTYH1, RHOF, FIS1, ANAPC5, GNG4, CENPP, SLC2A11,
PAAF1, CTXN2, G3BP2, LMAN1, SOS2, KIF1C, SYNDIG1L, ANP32E, TTC7A, SAR1A, MASP2, DNAJC30, HARBI1, PTBP3, B4GAT1, HYAL2, DTWD1, PDE4D, DNAJC7, EFNA4, KIAA1217, TMEM250, COQ4, HPCAL1, CLK1,
GFUS, BASP1, ADORA2A, GSPT1, TMSB10, CIRSR, RFESD, ZMAT1, DIMT1, PHF23, TNNT1, SLC6A6, ADPRS, SMU1, FIG4, GPHRB, PRDX1, MYSM1, RPAP2, IPO4, FAM169A, NSD3, LDAF1, RSPH3, APOB,
SPMIP4, NUTM1, PPP2R5C, ZBTB34, NUP54, PATZ1, AHSA2P, SCGN, CCDC69, ANKRD36B, GCN1, DNMT1, RBM15B, MARCHF5, ARHGAP17, DYNLRB1, OSGEPL1, STON2, EIF4EBP1, GRAMD1A, CMTR2, NR2F6, MGAT4B, APPL1, CDC123,
SLC3A2, STX10, HSD17B14, H6PD, UROD, ADGRB3, SHF, RIC8A, SNX10, FKTN, BTK, CEP83, SCAMP1, DPP9, AKR1C3, CADPS, TAS1R1, ATN1, TVP23B, RBMX, MED7, SCG5, KCNQ2, TAF4, DENND6B,
CMTM3, FBXO2, IZUMO4, CCDC142, P4HA1, ADAT1, WDR45B, PGM2L1, RYK, GNPDA1, GRAMD4, BDH2, CUEDC2, PRKCE, OTUD3, ING4, USP14, NOP16, PPCS, DFFA, ACSS2, CAP2, CTSD, TSPAN10, MEF2B,
INO80B-WBP1, RPUSD4, ARHGEF12, PLEKHM3, SETD5, RAB3IP, PLOD2, RELT, FRG1, TAFA5, ZNF165, STAU1, OPA1, AP3S2, USH1G, MORC2, MAML1, YTHDF3, DNAJC19, NUP42, B4GALT7, YPEL3, SNAPC2, STMN3, SNAPC1,
TMC8, PSMD12, PLPP6, ITIH1, DCLRE1B, SAMD15, RPS7, GID8, NUDT5, ZCWPW1, RICTOR, CLDN7, CHCHD7, TRA2A, DHX9, FASTKD5, ZNF286A, COBL, FCF1, EIF3E, ATAD5, ZNF689, CTNNB1, PAN3, BMP2K,
NCOA2, NDUFS4, TRIM41, HSPD1, UBR5, RGN, SYT17, GINS2, TMEM126A, CDCA5, KLHDC1, BST2, TLE3, TMEM272, IP6K2, HNRNPUL2, ZNF207, IRF2BP1, SLC38A6, CES3, ZNF420, ACSF2, TEAD3, VARS2, TIPIN,
AK1, CKLF, VEZT, GPR160, STK32B, EIF1AD, PHYH, POLR1H, DMKN, TSFM, TMCO1, CXXC1, ELAPOR1, RPS4Y1, GAR1, MRPL41, SNX33, FAM174A, AGAP3, RANBP2, KLC4, TJP1, SAT1, POLDIP3, RPSA,
TRMT10C, RPS14, ITPK1, IFI30, TXNRD2, PRICKLE4, OAZ1, SRSF3, UNC50, NAGPA, COL16A1, SPICE1, CSTF1, EIF4G2, ZMAT2, MTERF1, RAB11FIP3, ALG13, TRIP10, CITED4, PYROXD1, CENPK, MTERF4, IER3IP1, PFKFB4,
SOCS7, DBF4B, AP3B2, NDUFAF7, STIL, RANBP9, COIL, COQ5, ZSCAN32, ALDH1A1, STXBP4, HSPA1B, SPRY4, LMF2, PET117, NGEF, HPS4, F7, NUP107, P2RX6, JMY, SMCHD1, UBXN1, NEUROD4, MAFB,
RFXANK, RPL23, AKR1C2, KIF16B, ACSM1, TBC1D22B, ENTREP3, PHYHIPL, TTC8, METTL21A, INTS9, POLR1C, C19orf53, MAG, CCT6B, EIF6, ARHGEF17, JUND, DNAI4, PHB2, CA8, BZW1, ETS2, ATP6V0C, RPL18,
PDCD11, RAB6A, H4C1, SLC7A11, MGST2, ACTR6, CHEK1, SRRT, MAP3K7, BICDL1, KIF20A, DDO, PLAG1, IL1B, HDIP1, GATA4, RAMP2, GPBP1L1, PIP4K2B, KIF2A, HHATL, APTX, SELENBP1, VPS11, LIN7B,
MYO19, MICU1, CLDN1, PTCH1, TMEM65, DSTYK, TRIM28, C4BPA, C17orf75, RNF20, PDGFRB, DNMT3A, ENO3, LYSET, STK32C, COG8, DAAM1, EPS8L3, FAM135B, CHRAC1, RUNX1, LRP2, ZNF610, HS3ST3B1, PCBP2,
TGDS, MIA2, CIDEC, CUX1, ITPRIPL2, GPHA2, CCDC83, BAX, FXYD6, TM9SF4, KIF3B, VMA12, SOWAHC, ISYNA1, CYP4F3, KIFAP3, SAC3D1, ZNF555, ATP1B3, ZNF622, EPB41L4B, SNX15, PPAN, RPS3A, ZNF256,
MYO15A, MAZ, PELI3, HACL2, MMP17, ZBED6, C6orf89, UBR4, EPG5, ATF6, SLC17A2, PGGT1B, LRRC8E, ESPN, EPB41L5, EIF5A, NSD2, CTSH, TSSK3, RBAK, SERPIND1, MRPS16, DCAF12, FAM13A, STMP1,
EDC4, DPP10, ZCCHC8, HERC5, DPY19L3, EIF4A2, CIRBP, VSIG10, MAP3K10, TRAV2, KRI1, RPL15, USP47, ABRAXAS2, KLKB1, SERTAD2, CDK2AP1, DDX41, TBCK, ZNF25, HLF, SMIM12, FKBP3, GAN, TUBB2B,
BORCS7, IRF2, C4orf46, GPR108, RPS5, ZCWPW2, RPP14, NKPD1, LLGL2, SCG2, SNRNP35, ACADM, IDH1, STRIP1, NEDD4L, MAD1L1, COPZ2, ATG7, PJA1, WDR47, ALDH5A1, DORIP1, PTMS, KRTAP2-3, CHMP4C,
PRPF6, ZMIZ1, E2F3, POC1A, BROX, STK17A, CDC25C, BUD31, INTS13, ZNF529, TTI1, ANXA4, TNS1, HERPUD1, MMUT, ZMPSTE24, SLC30A1, PSMD7, PIGN, CORO2A, BABAM1, DEDD, ENOSF1, DAB2, ZNRF3,
CAPNS1, TOP3B, PRLR, MTHFD2L, TRIM65, PDHB, YIPF2, SPEF1, STK35, ALG8, TRAF7, ANKHD1, CBX4, ENOPH1, VPS33A, NECAP2, UBXN2B, RNF19A, DNAAF4, RPL22L1, PHF12, OSBPL10, DOK6, TLK1, C2orf76,
DNAJC10, FIBP, CREB1, C18orf21, HSPA6, EFHC1, STX6, NDUFV3, CADM2, ELP1, ZNF200, RHOG, BRPF1, PSORS1C1, TTC23L, MRTO4, RPAP1, IER5L, SLC27A5, INO80B, MSANTD2, PDE4A, NEIL2, CCN2, RPL10,
PHF20, TK2, LOX, PPIP5K2, ZKSCAN4, TARS2, CDKL3, SIRAL2, CFAP210, ARF5, NFE2L2, NEK3, MYO15B, ABHD14A-ACY1, NFKBIA, THUMPD1, RRAGA, DIAPH1, NCAPG, TSSC4, FAM86B1, BYSL, GDF5, DHX36, TYK2,
FDXR, FGFR1, TACC3, INCA1, FNDC3B, LMTK1, BMF, ZNF226, MIDN, PPP1R15B, KIFC3, YY1AP1, CES2, DENND5A, PPM1H, MYORG, ZCCHC2, RPS8, PDGFD, MYOM1, NXN, ATP1B1, STEAP1B, KLHDC10, FGFR4,
MRPL12, PSMG3, KPNA7, PRRT1B, VCF1, RPL35A, MED23, RPS3, CHD9, RBM28, KRT18, ARID1B, CAMK1, ZBTB9, TYW3, RPN2, MAT2B, ZNF440, MARCKSL1, LRRC40, ARF1, C5orf63, UPP1, METAP2, STK25,
HLTF, KRABD3, NQO2, METTL2A, CEP290, ACTB, EDEM2, MICU2, NSUN2, CLHC1, PCED1A, DTD1, EVA1A, ARID4A, PAPOLA, SYS1-DBNDD2, NFE2L1, ARL6, GLTPD2, RNF216, CCDC163, ZFAND2B, CCNG2, DNAJB1, ZNF425,
MLYCD, DENND4B, NNT, SLC67A1, PRKAG1, CALM3, CUL3, LRRFIP2, ASDURF, ZNG1C, IPO11, KLHL20, GDI2, KIAA0753, NUP43, SNAPC5, AIP, NOCT, NAIF1, CCDC57, MGAT4A, ZNF224, ST3GAL6, ANKIB1, PLSCR5,
MRPS15, CMPK1, BCAR3, TACO1, ZFP90, ZNF444, FAM76B, CHID1, PPEF1, PRAP1, NFKBIZ, EHD1, C1orf74, TMEM63A, EML2, ZC3H11A, HNRNPAB, RPL13, NUP188, SLC6A12, GON7, TLCD3B, PRXL2A, EMC4, C22orf46P,
FCHSD2, B4GALT3, NEK1, FAM43B, TTC32, SDAD1, IGF2R, ERN2, H1-4, ANG, SLC25A42, ABHD4, SCNM1, NSUN6, RSPH14, SCARA5, DDX18, PCMTD1, BPNT1, ZFPM1, ODAD3, PLK2, ZNF461, ZFHX2, LRRC8B,
VPS37A, KCNK7, CFAP46, PRIM2, INTS14, HDAC5, CANT1, TPR, ZNF277, SLC7A6OS, KRAS, CCZ1B, DRC9, TTC4, VANGL2, TMEM167B, C1S, PAFAH2, CAMLG, GEMIN6, NCBP2, NOL9, SPACA6, GPX1, MIF4GD,
CTIF, AP4M1, CBLN2, CETN3, CAMK2B, MISFA, ZNF268, UPP2, ARF3, RPL31, UBE2G1, EEPD1, ALG10B, NDUFA5, ZNRF2, SLC33A1, NAXE, APOH, C8orf76, ING5, PEX5L, LMNB2, ZBTB40, LGALS8, SCAF11
